# ZNF283 (zinc finger protein 283)

Organism: Homo sapiens
Source: DoRothEA, low-confidence levels D and E
Confidence scale: A (highest, curated) to E (lowest, predicted from motifs or co-expression)

Confidence E, positive mode of regulation (223):
AASDH, AGK, AGO3, ALS2, ANAPC1, ANKRD26, ARHGAP12, ARID2, ATG12, ATM, ATXN2, ATXN3, BPTF, BRD8, CAPRIN2, CASP8AP2, CCDC93, CCP110, CEP135, CEP97, CHML, CHTOP, CLCC1, CNOT2, COA1,
CPSF6, CRBN, CRLF3, DCAF17, DNAJC16, E2F5, EDRF1, EED, ELP1, EMSY, EPB41, EPG5, EPM2AIP1, ERCC6, EXOSC3, FBXO22, FGFR1OP2, FNTA, FSAF1, GGCX, GOPC, HACE1, HELZ, HEMK2, HNRNPD,
HP1BP3, HUS1, HYCC2, ICE2, IKBKB, INTS8, INVS, KDM4C, KIF3A, KIN, KLHL9, LCOR, MAP3K7, MCM8, MED23, MED28, MGA, MITD1, MON2, MORC2, MOSMO, MPHOSPH9, MRPS5, MTX3, N4BP2L2,
NAA35, NAPB, NDUFAF7, NEK9, NFRKB, NHLRC2, NPIPA7, NR2C2, NSD3, ORC4, OTUD3, OTUD4, PAXBP1, PCID2, PCNX4, PHF6, PHKA2, PNISR, POLG2, PRP4K, PRPF39, PSTK, PTAR1, PTCD3, PURA,
PUS7L, PVRIG, QSER1, RBM12B, RBM41, RBM48, RCHY1, RNF111, RPAP2, RPE, SART3, SCAF11, SCAI, SETD5, SETDB1, SFXN1, SLC25A40, SLC60A2, SMAD5, SMARCAD1, SMG1, SNAPC3, SNRNP48, SPICE1, STX17,
SUPT20H, TAF1, TASOR, TIA1, TIAL1, TMEM161B, TMEM170A, TMEM212, TMEM65, TMEM68, TNRC6B, TP53BP1, TRAF6, TRIP11, TRMT10B, TRMT13, TRPM7, TSLIG2, TTC14, TTC5, TTLL4, TUBGCP4, TUT4, U2SURP, UBA5,
UBA6, UBN2, USP28, UTP6, VHL, WDR59, WDR73, WDR75, ZBTB1, ZBTB44, ZC3H11A, ZC3H14, ZCCHC8, ZFC3H1, ZFP14, ZFYVE16, ZKSCAN1, ZMYM1, ZMYM4, ZMYM6, ZNF140, ZNF17, ZNF207, ZNF224, ZNF225,
ZNF227, ZNF234, ZNF24, ZNF248, ZNF260, ZNF286A, ZNF320, ZNF322, ZNF337, ZNF346, ZNF347, ZNF354B, ZNF37A, ZNF397, ZNF417, ZNF431, ZNF445, ZNF493, ZNF506, ZNF527, ZNF546, ZNF559, ZNF565, ZNF567, ZNF587,
ZNF605, ZNF607, ZNF615, ZNF644, ZNF674, ZNF70, ZNF708, ZNF718, ZNF761, ZNF780A, ZNF780B, ZNF785, ZNF793, ZNF808, ZNF81, ZNF841, ZNF850, ZNF852, ZNF875, ZNF891, ZNF91, ZSCAN9, ZZZ3
